aryl hydrocarbon receptor binding
Rattus norvegicus, Gene Ontology annotations

Binding to an aryl hydrocarbon receptor.

Identifier: GO:0017162
Parent terms: is a signaling receptor binding; is a RNA polymerase II-specific DNA-binding transcription factor binding
Aspect: molecular function
Evidence codes: IEA electronic annotation; ISO sequence orthology

Genes annotated directly (3):
- Arnt2 (aryl hydrocarbon receptor nuclear translocator 2): enables, IEA; ISO
- Taf4 (TATA-box binding protein associated factor 4): enables, IEA; ISO
- Taf6 (TATA-box binding protein associated factor 6): enables, IEA; ISO

Genes annotated directly: enables, ISO (6):
- Ahr (aryl hydrocarbon receptor)
- Aip (AHR interacting HSP90 co-chaperone)
- Arnt (aryl hydrocarbon receptor nuclear translocator)
- Bmal1 (basic helix-loop-helix ARNT like 1)
- Ncoa2 (nuclear receptor coactivator 2)
- Tbp (TATA box binding protein)
